# X-linked erythropoietic protoporphyria

Organism: Homo sapiens
Source: Orphanet rare diseases and associated genes

A rare disorder of heme metabolism characterized by severe cutaneous photosensitivity in affected boys and sometimes in girls, manifesting in childhood.

Associated genes (1):
- ALAS2 (5'-aminolevulinate synthase 2): disease-causing germline mutation(s) (gain of function), PMID:23409301

Identifier: ORPHA:443197
Parent terms: is a Erythropoietic porphyria
